# mechanosensory neuron

Organism: Drosophila melanogaster
Source: Alliance of Genome Resources curated wild-type expression

Any neuron that is capable of some detection of mechanical stimulus that is part of sensory perception.

Genes expressed here (3):
- Dnaaf5 (Dynein axonemal assembly factor 5): (embryonic stage 16, RNA in situ) PMID:25232951
- Girdin (girdin): (pharate adult stage P13, in situ reporter) PMID:26058848; (pharate adult stage P9, in situ reporter) PMID:26058848; 11 more
- nompC (no mechanoreceptor potential C): (adult stage, immunohistochemistry) PMID:20543979; (adult stage, in situ reporter) PMID:33657409; 1 more

Further genes annotated to more specific terms (145):
Ank2, anon-47Aa, aPKC, Arl6, Atpalpha, baz, BBS1, BBS4, BBS5, BBS8, betaTub56D, Calx, Ccdc114, CCDC151, Ccdc39, Cep164, Cep290, Cep89, CG10750, CG10958, CG11041, CG13168, CG13202, CG13502, CG13930,
CG13972, CG14185, CG14325, CG16789, CG17230, CG17450, CG17564, CG17687, CG18675, CG30259, CG3085, CG31036, CG3339, CG5359, CG9313, ChAT, Cirl, cnn, cpo, ct, Dhc1, Dhc16F, Dhc36C, Dhc62B, Dhc93AB,
dila, Dnaaf3, Dnaaf4, Dnaaf6, Dnah3, Dnai2, Dnali1, dtr, Eaat2, elav, fd3F, Fmr1, fru, futsch, Gas8, Gr22b, Gr28a, Gr28b, Gr32a, Gr33a, Gr39a, Gr39b, Gr59a, Gr59d, Gr5a,
Gr61a, Gr64c, Gr64e, Gr66a, Gr89a, Gr93a, hmw, homer, Hsp23, iav, IFT46, IFT54, Ih, Ir25a, Klp68D, ktub, l(2)41Ab, l(3)E7-3-58, lobo, lov, nan, nocte, Nop17l, Nrg, ODA-Dnal1,
Oseg1, Oseg2, Oseg4, Oseg5, Oseg6, pain, par-6, ph-p, Piezo, pk, Plp, ppk, rempA, Rfx, rho, RluA-1, robls54B, robo1, robo2, Root, Rsph3, salto, scrt, shep, smid,
sosie, Spag1, Spt20, stum, TbCMF46, Tektin-A, Tektin-C, tilB, Tmc, tous, Trpgamma, Ttc30, twy, Ubr3, Ugt36D1, unc-4, Wdr92, wech, yuri, Zmynd10

Identifier: FBbt:00005919
Parent terms: is a sensory neuron; is a mechanosensory system neuron
Child terms with annotated genes: chordotonal neuron (128); auditory sensory neuron (4); mechanosensory eo neuron (4); adult mechanosensory neuron (55); larval mechanosensory neuron (19)
